regulation of synapse disassembly (GO:1905806)
Caenorhabditis elegans, WormEnrichr library Coexpression Predicted GO Biological Process 2018

Set type: genes predicted for the term from their co-expression with genes already linked to it

Genes (200):
lin-54 spe-39 mrp-4 rnp-8 cpar-1 gld-1 icp-1 mrp-7 usip-1 Y57A10A.31 tdc-1 sqv-5 spk-1 sqv-1 fsn-1 sup-17 zyg-11 marc-3 nos-3 puf-3 pold-1 hat-1 eif-2Bdelta exos-4.2 scc-3
vps-35 scc-1 gpd-4 swah-1 tbc-2 rcor-1 hmg-12 zipt-7.1 ccr-4 hpr-17 hmp-2 acl-11 vacl-14 lst-4 cgh-1 unc-59 K12D12.5 gld-4 uba-1 meg-1 mre-11 grld-1 samp-1 hrpk-1 cpg-2
mex-1 cye-1 rpt-1 gfat-2 gex-3 meg-2 efa-6 lin-36 cdc-25.1 lin-41 nfx-1 clk-2 ooc-3 chl-1 gld-3 gtf-2H3 zif-1 nprl-3 acly-2 apx-1 eipr-1 zwl-1 algn-8 C33A11.2 gla-3
him-1 his-74 mex-6 xpa-1 cyld-1 pygl-1 cdk-2 ccz-1 ptr-2 taf-2 C36A4.4 F30F8.9 T05H10.1 C04B4.2 spn-4 fem-2 hxk-1 npp-7 pup-2 vha-7 plst-1 sqv-7 chin-1 msh-6 ntl-9
tdpt-1 ima-1 cpg-1 taf-6.2 pfn-1 egg-5 wee-1.3 tsen-54 dna-2 wdr-20 ikke-1 pqn-51 npp-14 cyp-31A3 ran-3 exo-3 nmy-2 kin-4 glp-1 C01F1.6 dro-1 tbc-20 slfl-5 wago-4 rme-2
tbcd-1 srdf-3 cyb-2.1 oma-2 let-711 zipt-11 abi-1 sgt-1 npp-9 spd-1 gpd-1 hrde-1 pos-1 sel-5 cept-2 pgap-1 egg-4 dab-1 F26F2.7 hpo-9 nish-1 daz-1 elli-1 mlst-8 gfat-1
snpc-1.2 zyg-9 mex-5 cdc-48.1 arl-8 vbh-1 par-3 puf-6 acl-8 mut-7 kca-1 hcp-1 rml-1 ani-1 pas-1 mtm-6 pyk-1 puf-8 dog-1 rga-3 M04F3.5 cyb-2.2 Y54E10BR.2 sel-11 pie-1
dscc-1 dagl-2 air-1 unc-71 orc-1 atx-3 aka-1 cpb-3 daf-18 ima-2 ced-2 vab-1 num-1 cyp-31A2 let-99 cdc-42 puf-5 chk-1 ife-3 pig-1 sqv-2 sep-1 lat-1 nos-1 sao-1
